Phenotype: resistance to chemicals: decreased (1-[4-(4-chlorophenyl)thiazol-2-yl]-2-(propan-2-ylidene)hydrazine)
Species: Saccharomyces cerevisiae S288C
Database: Saccharomyces Genome Database phenotype annotations
Parent terms: is a resistance to chemicals: decreased

Genes whose perturbation gives this phenotype (1):
- GCN5 (histone acetyltransferase GCN5): null, classical genetics PMID:24513187
